Disease: retinitis pigmentosa 83
Species: Caenorhabditis elegans
Database: Alliance of Genome Resources disease annotations
Description: A retinitis pigmentosa characterized by onset of night blindness in the first decade of life, decreased central vision in the second decade of life, and retinal degeneration that has material basis in heterozygous mutation in ARL3 on chromosome 10q24.32.
Identifier: DOID:0112140
Synonyms: RP83
Parent terms: is a autosomal dominant disease; is a retinitis pigmentosa
Evidence codes: IEA electronic annotation

Associated genes (1):
- arl-3 (ADP-ribosylation factor-like protein 3): implicated via orthology, IEA based on ARL3 (Hsa)
